Organism: Rattus norvegicus
Source: Rat Genome Database disease ontology annotations
Evidence codes: IDA direct assay; IEP expression pattern; IMP mutant phenotype; ISO sequence orthology

Genes annotated directly (66):
- Cacna1a (calcium voltage-gated channel subunit alpha1 A): ISO from ClinVar PMID:17576681
- Gck (glucokinase): ISO from ClinVar PMID:11942313
- Csnk2a1 (casein kinase 2 alpha 1): ISO from ClinVar PMID:11574463
- Iqsec2 (IQ motif and Sec7 domain ArfGEF 2): ISO from ClinVar PMID:25741868
- Nsd1 (nuclear receptor binding SET domain protein 1): ISO from ClinVar PMID:25741868
- Far1 (fatty acyl CoA reductase 1): ISO from ClinVar PMID:25741868
- Arhgef9 (Cdc42 guanine nucleotide exchange factor 9): ISO from ClinVar PMID:25741868
- Cftr (CF transmembrane conductance regulator): ISO from ClinVar PMID:11186891
- Kcna3 (potassium voltage-gated channel subfamily A member 3): ISO from ClinVar PMID:25741868
- Stxbp1 (syntaxin binding protein 1): ISO from ClinVar PMID:19557857
- Drd3 (dopamine receptor D3): IEP PMID:11597777
- Vamp2 (vesicle-associated membrane protein 2): ISO from ClinVar PMID:25741868
- Setd2 (SET domain containing 2, histone lysine methyltransferase): ISO from ClinVar PMID:28492532
- Npy2r (neuropeptide Y receptor Y2): treatment, IMP PMID:17331209
- Pura (purine rich element binding protein A): ISO from ClinVar PMID:25741868
- Npy1r (neuropeptide Y receptor Y1): treatment, IMP PMID:17331209
- Nipa2 (NIPA magnesium transporter 2): ISO from ClinVar PMID:22367439
- Nus1 (NUS1 dehydrodolichyl diphosphate synthase subunit): ISO from ClinVar PMID:25741868
- Mrps34 (mitochondrial ribosomal protein S34): ISO from ClinVar PMID:25741868
- Pgap2 (post-GPI attachment to proteins 2): ISO from ClinVar PMID:25741868
- Ep400 (E1A binding protein p400): ISO from ClinVar PMID:25741868
- Chd2 (chromodomain helicase DNA binding protein 2): ISO from ClinVar PMID:23708187
- Scn2a (sodium voltage-gated channel alpha subunit 2): ISO from ClinVar PMID:12620097
- Nexmif (neurite extension and migration factor): ISO from ClinVar PMID:23615299
- Kcnd1 (potassium voltage-gated channel subfamily D member 1): ISO from ClinVar PMID:25741868
- Ctsa (cathepsin A): ISO from ClinVar PMID:25741868
- Grin2b (glutamate ionotropic receptor NMDA type subunit 2B): IMP PMID:40827489
- Scn8a (sodium voltage-gated channel alpha subunit 8): ISO from ClinVar PMID:25741868
- Dip2b (Dip2 acetate--CoA ligase B): ISO from ClinVar PMID:25741868
- Cilk1 (ciliogenesis associated kinase 1): ISO from ClinVar PMID:25741868
- Acads (acyl-CoA dehydrogenase short chain): ISO from ClinVar PMID:25741868
- Kcnb2 (potassium voltage-gated channel subfamily B member 2): ISO from ClinVar PMID:25741868
- Cacna1g (calcium voltage-gated channel subunit alpha1 G): ISO from ClinVar PMID:25741868
- Clcn4 (Cl-/H+ antiporter 4): ISO from ClinVar PMID:25741868
- Myt1l (myelin transcription factor 1-like): ISO from ClinVar PMID:25741868
- Slc6a1 (solute carrier family 6 member 1): ISO from ClinVar PMID:25363768
- Fgfr3 (fibroblast growth factor receptor 3): ISO from ClinVar PMID:10053006
- Tsc2 (TSC complex subunit 2): ISO from ClinVar PMID:10205261
- Npy (neuropeptide Y): treatment, IDA PMID:24039965; ISO PMID:17331209
- Scn1a (sodium voltage-gated channel alpha subunit 1): ISO from ClinVar PMID:17054684
- Mthfr (methylenetetrahydrofolate reductase): ISO from ClinVar PMID:28492532
- Ywhaz (tyrosine 3-monooxygenase/tryptophan 5-monooxygenase activation protein, zeta): IEP PMID:21310218
- Clcn2 (chloride voltage-gated channel 2): ISO from ClinVar PMID:19191339
- Mvk (mevalonate kinase): ISO from ClinVar PMID:10369261
- Kcnb1 (potassium voltage-gated channel subfamily B member 1): ISO from ClinVar PMID:28492532
- Ppp3ca (protein phosphatase 3 catalytic subunit alpha): ISO from ClinVar PMID:25741868
- Asxl3 (ASXL transcriptional regulator 3): ISO from ClinVar PMID:25741868
- Kmt2e (lysine methyltransferase 2E): ISO from ClinVar PMID:25741868
- Mtfmt (mitochondrial methionyl-tRNA formyltransferase): ISO from ClinVar PMID:22499348
- Depdc5 (DEP domain containing 5, GATOR1 subcomplex subunit): ISO from ClinVar PMID:25741868
- Rorb (RAR-related orphan receptor B): ISO from ClinVar PMID:25741868
- Ap4m1 (adaptor related protein complex 4 subunit mu 1): ISO from ClinVar PMID:17576681
- Pafah1b1 (platelet-activating factor acetylhydrolase 1b, regulatory subunit 1): ISO from ClinVar PMID:11115846
- Slc2a1 (solute carrier family 2 member 1): ISO from ClinVar PMID:10980529
- Cacna1b (calcium voltage-gated channel subunit alpha1 B): ISO from ClinVar PMID:25741868
- Gabrg2 (gamma-aminobutyric acid type A receptor subunit gamma 2): ISO from ClinVar PMID:25741868
- Prickle2 (prickle planar cell polarity protein 2): ISO from ClinVar PMID:25741868
- Wnk3 (WNK lysine deficient protein kinase 3): ISO from ClinVar PMID:25741868
- Foxp1 (forkhead box P1): ISO from ClinVar PMID:28492532
- Cic (capicua transcriptional repressor): ISO from ClinVar PMID:25741868
- Mecp2 (methyl CpG binding protein 2): ISO from ClinVar PMID:28186668
- Pigo (phosphatidylinositol glycan anchor biosynthesis, class O): ISO from ClinVar PMID:25741868
- Tubb2a (tubulin, beta 2A class IIa): ISO from ClinVar PMID:25741868
- Npy5r (neuropeptide Y receptor Y5): treatment, IMP PMID:17331209
- Efhc1 (EF-hand domain containing 1): ISO from ClinVar PMID:12439895; ISO from ClinVar PMID:15258581
- Grin2b<em1Mcwi>: IMP PMID:40827489

Genes annotated directly: ISO from ClinVar (10):
- Champ1 (chromosome alignment maintaining phosphoprotein 1)
- Crebbp (CREB binding lysine acetyltransferase)
- Dhfr (dihydrofolate reductase)
- Ebf3 (EBF transcription factor 3)
- Huwe1 (HECT, UBA and WWE domain containing E3 ubiquitin protein ligase 1)
- Intu (inturned planar cell polarity protein)
- Papss1 (3'-phosphoadenosine 5'-phosphosulfate synthase 1)
- Sptbn4 (spectrin, beta, non-erythrocytic 4)
- Syngap1 (synaptic Ras GTPase activating protein 1)
- Syt1 (synaptotagmin 1)

Further genes annotated to more specific terms (69):
Dnm1, Pomc, Cntnap2, Reln, Chrna7, Stard7, Lig1, Hbegf, Lgi1, Scn3a, Dgkd, Adra2b, Scn1b, Bdnf, Grik1, Cacna2d2, Cntn2, Zfp142, Prkd1, Kcna1<Adms>, Grin2a, Lgi4, Sptan1, Tbc1d24, Neu1,
Oxt, Zeb2, Snap25, Hspa8, Ngf, Rapgef2, Ntf3, Lgi1<m1Kyo>, Htr7, Jrk, Dync1h1, Cacng2, Kcnj10, Hcn1, Mmp9, Kcnq2, Nes, Yeats2, Brd2, Fgf2, Kcnq3, Ccnd2, Caprin1, Gabrb3, Kcnk9,
Bche, Rars2, Cyp2d4, Pcdh19, Srpx2, Tnrc6a, Cacng3, Gabra6, Nefh, Gatm, Cacnb4, Cacna1h, Prickle1, Kcna1, Samd12, Marchf6, Gabra1, Cacna1a<gry>, Glud1

Disease: absence epilepsy
An electroclinical syndrome characterized by the occurrence of generalized onset seizures that cause lapses in awareness, begin and end abruptly, typically last only a few seconds and are associated with abnormal spike-wave discharges as seen by electroencephalogram.
Identifier: DOID:0070309
Synonyms: absence epilepsies; absence seizure; Absence Seizure Disorder; Absence Seizure Disorders; absence seizures; GENERALIZED NON-MOTOR (ABSENCE) SEIZURE
Parent terms: is a electroclinical syndrome
Child terms with annotated genes: childhood electroclinical syndrome (42); adolescence-adult electroclinical syndrome (45)
